Macrophage, Abdomen
Homo sapiens, CellMarker 2.0

Cell Ontology: CL:0000235
Papers: Peritoneal Level of CD206 Associates With Mortality and an Inflammatory Macrophage Phenotype in Patients With Decompensated Cirrhosis and Spontaneous Bacterial Peritonitis. Gastroenterology 2020 (PMID 31982413)
Tissue: Abdomen
Condition: normal

Marker genes (5):
- CD163 (CD163 molecule): experiment (PMID 31982413)
- FCGR3A (Fc gamma receptor IIIa): reported as CD16; experiment (PMID 31982413)
- MERTK (MER proto-oncogene, tyrosine kinase): experiment (PMID 31982413)
- MRC1 (mannose receptor C-type 1): reported as CD206; experiment (PMID 31982413)
- VSIG4 (V-set and immunoglobulin domain containing 4): reported as CRIg; experiment (PMID 31982413)
